Organism: Homo sapiens
Source: Harmonizome dataset PFOCR Pathway Figure Associations 2023
Set type: pathway

Genes (8):
RELB, CYLD, RELA, TRAF2, TRAF3, TRAF6, TRAF5, MLN

Gene set: PMC2729321__F3
Is NFKB a good target for cancer therapy? Hopes and pitfalls (Pathway Figure Optical Character Recognition, )
Study: PMC2729321
Link: https://pfocr.wikipathways.org/figures/PMC2729321__F3.html
